Organism: Canis lupus familiaris
Source: Gene Ontology annotations
Aspect: molecular function
Evidence codes: IBA biological aspect of ancestor; IEA electronic annotation

Genes annotated directly (2):
- PHB1 (prohibitin 1): enables, IEA
- VSIG4 (V-set and immunoglobulin domain containing 4): enables, IEA

Genes annotated directly: enables, IBA; IEA (4):
A0A8I3N075, A0A8I3RSN2, CFH, CFHR5

GO term: complement component C3b binding
Binding to a C3b product of the complement cascade.
Identifier: GO:0001851
Parent terms: is a opsonin binding; is a complement binding
